# myristate

Organism: Homo sapiens
Source: Harmonizome dataset GeneRIF Biological Term Annotations
Set type: biological term
Association: gene-biological term associations from literature-supported statements describing functions of genes
Measurement: association by literature curation

Genes (17):
ALB, APOA4, APOC3, CCL15, CXCL8, EGR1, ESR1, F3, H2AX, ITGAX, MMP9, NFKB1, NOXO1, PLD1, PRKCA, S1PR1, THBS1
